GO term: negative regulation of matrix metallopeptidase secretion
Species: Gallus gallus
Database: Gene Ontology annotations
Description: Any process that stops, prevents or reduces the frequency, rate or extent of matrix metallopeptidase secretion.
Identifier: GO:1904465
Synonyms: down regulation of matrix metallopeptidase secretion; down regulation of MMP secretion; down-regulation of matrix metallopeptidase secretion; down-regulation of MMP secretion; downregulation of matrix metallopeptidase secretion; downregulation of MMP secretion
Parent terms: is a negative regulation of protein secretion; is a regulation of matrix metallopeptidase secretion
Regulates: negatively regulates matrix metallopeptidase secretion
Aspect: biological process
Evidence codes: IEA electronic annotation

Genes annotated directly (1):
- CD200 (CD200 molecule): involved in, IEA
